Fc Epsilon Receptor I Signaling in Mast Cells
Homo sapiens, SMPDB, Enrichment Map gene sets

Identifier: SMP0108224

Genes (36):
- LAT (linker for activation of T cells)
- RASGRF1 (Ras protein specific guanine nucleotide releasing factor 1)
- GRB2 (growth factor receptor bound protein 2)
- MAP2K7 (mitogen-activated protein kinase kinase 7)
- FCER1A (Fc epsilon receptor Ia)
- SYK (spleen associated tyrosine kinase)
- PLCG1 (phospholipase C gamma 1)
- MS4A2 (membrane spanning 4-domains A2)
- BLNK (B cell linker)
- IGHE (immunoglobulin heavy constant epsilon)
- FYN (FYN proto-oncogene, Src family tyrosine kinase)
- VAV1 (vav guanine nucleotide exchange factor 1)
- TNF (tumor necrosis factor)
- IL13 (interleukin 13)
- MAP2K2 (mitogen-activated protein kinase kinase 2)
- MAPK8 (mitogen-activated protein kinase 8)
- RAF1 (Raf-1 proto-oncogene, serine/threonine kinase)
- HRAS (HRas proto-oncogene, GTPase)
- RAC1 (Rac family small GTPase 1)
- NRAS (NRAS proto-oncogene, GTPase)
- MAP2K1 (mitogen-activated protein kinase kinase 1)
- PRKCA (protein kinase C alpha)
- LCK (LCK proto-oncogene, Src family tyrosine kinase)
- LYN (LYN proto-oncogene, Src family tyrosine kinase)
- CSF2 (colony stimulating factor 2)
- IL5 (interleukin 5)
- PDK1 (pyruvate dehydrogenase kinase 1)
- MAPK14 (mitogen-activated protein kinase 14)
- PIK3R1 (phosphoinositide-3-kinase regulatory subunit 1)
- IL4 (interleukin 4)
- AKT1 (AKT serine/threonine kinase 1)
- GAB2 (GRB2 associated binding protein 2)
- MAPK1 (mitogen-activated protein kinase 1)
- FCER1G (Fc epsilon receptor Ig)
- KRAS (KRas proto-oncogene, GTPase)
- INPP5D (inositol polyphosphate-5-phosphatase D)
